# 8-oxo-dGDP phosphatase activity

Organism: Bos taurus
Source: Gene Ontology annotations
Aspect: molecular function
Evidence codes: IBA biological aspect of ancestor; IEA electronic annotation

Catalysis of the reaction 8-oxo-dGDP + H2O = 8-oxo-dGMP + phosphate.

Genes annotated directly (2):
- NUDT18 (nudix hydrolase 18): enables, IBA; IEA
- NUDT5 (nudix hydrolase 5): enables, IEA

Identifier: GO:0044715
Parent terms: is a nucleoside diphosphate phosphatase activity
